Set: Testicular Germ Cell Tumor
Species: Homo sapiens
Database: Enrichr library PhenGenI Association 2021
Set type: genes mapped to variants associated with a trait
Resource: https://www.ncbi.nlm.nih.gov/gap/phegeni

Genes (17):
- BCAR4 (breast cancer anti-estrogen resistance 4)
- CBX1P5 (chromobox 1 pseudogene 5)
- CDSN (corneodesmosin)
- CENPE (centromere protein E)
- DAZL (deleted in azoospermia like)
- GAB2 (GRB2 associated binding protein 2)
- HNF1B (HNF1 homeobox B)
- LINC00690 (long independently transcribed non-coding RNA 690)
- MCM3AP (minichromosome maintenance complex component 3 associated protein)
- PSORS1C1 (psoriasis susceptibility 1 candidate 1)
- SEPTIN4-AS1 (SEPTIN4 antisense RNA 1)
- SLC25A44 (solute carrier family 25 member 44)
- TFDP2 (transcription factor Dp-2)
- UCK2 (uridine-cytidine kinase 2)
- ZBBX (zinc finger B-box domain containing)
- ZFPM1 (zinc finger protein, FOG family member 1)
- ZNF254 (zinc finger protein 254)
